PD218323
Homo sapiens, Probes & Drugs

Targets (42):
- PIM3 (Pim-3 proto-oncogene, serine/threonine kinase): biochemical pActivity 4.8
- PIM1 (Pim-1 proto-oncogene, serine/threonine kinase): biochemical pActivity 4.3
- CSNK1A1 (casein kinase 1 alpha 1): biochemical pActivity 4.6
- MAP4K2 (mitogen-activated protein kinase kinase kinase kinase 2): biochemical pActivity 5.2
- AURKA (aurora kinase A): biochemical pActivity 4.5
- LTK (leukocyte receptor tyrosine kinase): biochemical pActivity 5.2
- PRKACA (protein kinase cAMP-activated catalytic subunit alpha): biochemical pActivity 4.8
- GSK3B (glycogen synthase kinase 3 beta): biochemical pActivity 4.2
- MAPK9 (mitogen-activated protein kinase 9): biochemical pActivity 5.1
- CAMK2A (calcium/calmodulin dependent protein kinase II alpha): biochemical pActivity 4.3
- MAP2K2 (mitogen-activated protein kinase kinase 2): biochemical pActivity 4.5
- CAMK1D (calcium/calmodulin dependent protein kinase ID): biochemical pActivity 4.9
- CDK7 (cyclin dependent kinase 7): biochemical pActivity 4.5
- PLK3 (polo like kinase 3): biochemical pActivity 4.5
- GRK5 (G protein-coupled receptor kinase 5): biochemical pActivity 5.0
- PRKX (protein kinase cAMP-dependent X-linked catalytic subunit): biochemical pActivity 7.3
- PAK4 (p21 (RAC1) activated kinase 4): biochemical pActivity 4.3
- PTK2 (protein tyrosine kinase 2): biochemical pActivity 4.6
- CDK8 (cyclin dependent kinase 8): biochemical pActivity 5.3
- CDK5 (cyclin dependent kinase 5): biochemical pActivity 5.2
- ACVR1 (activin A receptor type 1): biochemical pActivity 4.2
- TYRO3 (TYRO3 protein tyrosine kinase): biochemical pActivity 4.9
- KDR (kinase insert domain receptor): biochemical pActivity 4.3
- MAPK8 (mitogen-activated protein kinase 8): biochemical pActivity 5.8
- FLT3 (fms related receptor tyrosine kinase 3): biochemical pActivity 4.8
- CDK9 (cyclin dependent kinase 9): biochemical pActivity 4.7
- DAPK3 (death associated protein kinase 3): biochemical pActivity 5.5
- PLK4 (polo like kinase 4): biochemical pActivity 4.8
- NTRK3 (neurotrophic receptor tyrosine kinase 3): biochemical pActivity 4.2
- PRKD3 (protein kinase D3): biochemical pActivity 4.9
- IKBKE (inhibitor of nuclear factor kappa B kinase subunit epsilon): biochemical pActivity 4.2
- PDGFRA (platelet derived growth factor receptor alpha): biochemical pActivity 4.9
- RPS6KA3 (ribosomal protein S6 kinase A3): biochemical pActivity 4.4
- CHEK1 (checkpoint kinase 1): biochemical pActivity 4.1
- DYRK1A (dual specificity tyrosine phosphorylation regulated kinase 1A): biochemical pActivity 5.0
- ROCK1 (Rho associated coiled-coil containing protein kinase 1): biochemical pActivity 5.8
- DYRK1B (dual specificity tyrosine phosphorylation regulated kinase 1B): biochemical pActivity 5.2
- MAP4K4 (mitogen-activated protein kinase kinase kinase kinase 4): biochemical pActivity 4.4
- CLK4 (CDC like kinase 4): biochemical pActivity 5.5
- MAP2K1 (mitogen-activated protein kinase kinase 1): biochemical pActivity 4.5
- TAOK1 (TAO kinase 1): biochemical pActivity 4.6
- CLK2 (CDC like kinase 2): biochemical pActivity 4.0
